Macrophage, Brain, Medulloblastoma
Mus musculus, CellMarker 2.0

Cell Ontology: CL:0000235
Papers: Astrocytic trans-Differentiation Completes a Multicellular Paracrine Feedback Loop Required for Medulloblastoma Tumor Growth. Cell 2020 (PMID 31983537)
Tissue: Brain
Condition: Medulloblastoma

Marker genes (2):
- Ccr2 (C-C motif chemokine receptor 2): experiment (PMID 31983537)
- Iba1 (induction of brown adipocytes 1): experiment (PMID 31983537)
